cellular amino acid catabolic process
Homo sapiens, Harmonizome dataset GO Biological Process Annotations 2015

The chemical reactions and pathways resulting in the breakdown of amino acids, organic acids containing one or more amino substituents. (Gene Ontology, GO_0009063)

Link: http://amigo.geneontology.org/amigo/term/GO:0009063
Set type: biological process

Genes (108):
- DDO (D-aspartate oxidase)
- KYNU (kynureninase)
- PRODH2 (proline dehydrogenase 2)
- CPS1 (carbamoyl-phosphate synthase 1)
- GSTZ1 (glutathione S-transferase zeta 1)
- PCBD1 (pterin-4 alpha-carbinolamine dehydratase 1)
- AASS (aminoadipate-semialdehyde synthase)
- TDO2 (tryptophan 2,3-dioxygenase)
- AGXT2 (alanine--glyoxylate aminotransferase 2)
- GLUL (glutamate-ammonia ligase)
- NOS1 (nitric oxide synthase 1)
- BCAT1 (branched chain amino acid transaminase 1)
- DBT (dihydrolipoamide branched chain transacylase E2)
- GOT1 (glutamic-oxaloacetic transaminase 1)
- BCKDHB (branched chain keto acid dehydrogenase E1 subunit beta)
- ALDH1L2 (aldehyde dehydrogenase 1 family member L2)
- AMT (aminomethyltransferase)
- SUOX (sulfite oxidase)
- ENOSF1 (enolase superfamily member 1)
- PIPOX (pipecolic acid and sarcosine oxidase)
- HGD (homogentisate 1,2-dioxygenase)
- QDPR (quinoid dihydropteridine reductase)
- NOS3 (nitric oxide synthase 3)
- DDAH2 (DDAH family member 2, ADMA-independent)
- CDO1 (cysteine dioxygenase type 1)
- KMO (kynurenine 3-monooxygenase)
- ALDH6A1 (aldehyde dehydrogenase 6 family member A1)
- OTC (ornithine transcarbamylase)
- PCYOX1L (prenylcysteine oxidase 1 like)
- HIBADH (3-hydroxyisobutyrate dehydrogenase)
- GOT2 (glutamic-oxaloacetic transaminase 2)
- KYAT3 (kynurenine aminotransferase 3)
- SDSL (serine dehydratase like)
- PPAT (phosphoribosyl pyrophosphate amidotransferase)
- DAO (D-amino acid oxidase)
- GPT2 (glutamic--pyruvic transaminase 2)
- CTH (cystathionine gamma-lyase)
- HPD (4-hydroxyphenylpyruvate dioxygenase)
- ASRGL1 (asparaginase and isoaspartyl peptidase 1)
- CSAD (cysteine sulfinic acid decarboxylase)
- ARG1 (arginase 1)
- BCKDHA (branched chain keto acid dehydrogenase E1 subunit alpha)
- TAT (tyrosine aminotransferase)
- AADAT (aminoadipate aminotransferase)
- GCDH (glutaryl-CoA dehydrogenase)
- GLUD2 (glutamate dehydrogenase 2)
- GLDC (glycine decarboxylase)
- ETHE1 (ETHE1 persulfide dioxygenase)
- ACAD8 (acyl-CoA dehydrogenase family member 8)
- AFMID (arylformamidase)
- ABAT (4-aminobutyrate aminotransferase)
- DTD2 (D-aminoacyl-tRNA deacylase 2)
- SLC25A10 (solute carrier family 25 member 10)
- DTD1 (D-aminoacyl-tRNA deacylase 1)
- MTRR (5-methyltetrahydrofolate-homocysteine methyltransferase reductase)
- HAAO (3-hydroxyanthranilate 3,4-dioxygenase)
- SHMT1 (serine hydroxymethyltransferase 1)
- BCAT2 (branched chain amino acid transaminase 2)
- ALDH5A1 (aldehyde dehydrogenase 5 family member A1)
- IDO1 (indoleamine 2,3-dioxygenase 1)
- GLUD1 (glutamate dehydrogenase 1)
- SLC25A21 (solute carrier family 25 member 21)
- GLS (glutaminase)
- ALDH7A1 (aldehyde dehydrogenase 7 family member A1)
- AHCY (adenosylhomocysteinase)
- FTCD (formimidoyltransferase cyclodeaminase)
- HSD17B10 (hydroxysteroid 17-beta dehydrogenase 10)
- AUH (AU RNA binding methylglutaconyl-CoA hydratase)
- UROC1 (urocanate hydratase 1)
- HDC (histidine decarboxylase)
- GCSH (glycine cleavage system protein H)
- BCKDK (branched chain keto acid dehydrogenase kinase)
- DLD (dihydrolipoamide dehydrogenase)
- SDS (serine dehydratase)
- IDO2 (indoleamine 2,3-dioxygenase 2)
- PRODH (proline dehydrogenase 1)
- ALDH4A1 (aldehyde dehydrogenase 4 family member A1)
- OGDH (oxoglutarate dehydrogenase)
- ACADSB (acyl-CoA dehydrogenase short/branched chain)
- IVD (isovaleryl-CoA dehydrogenase)
- DLST (dihydrolipoamide S-succinyltransferase)
- GCAT (glycine C-acetyltransferase)
- SQOR (sulfide quinone oxidoreductase)
- FAH (fumarylacetoacetate hydrolase)
- PAH (phenylalanine hydroxylase)
- ASL (argininosuccinate lyase)
- HIBCH (3-hydroxyisobutyryl-CoA hydrolase)
- THNSL2 (threonine synthase like 2)
- ACMSD (aminocarboxymuconate semialdehyde decarboxylase)
- HMGCL (3-hydroxy-3-methylglutaryl-CoA lyase)
- NOS2 (nitric oxide synthase 2)
- ACAT1 (acetyl-CoA acetyltransferase 1)
- ASPA (aspartoacylase)
- GPT (glutamic--pyruvic transaminase)
- DDAH1 (dimethylarginine dimethylaminohydrolase 1)
- TST (thiosulfate sulfurtransferase)
- PCYOX1 (prenylcysteine oxidase 1)
- ALDH1L1 (aldehyde dehydrogenase 1 family member L1)
- HAL (histidine ammonia-lyase)
- KYAT1 (kynurenine aminotransferase 1)
- CAD (carbamoyl-phosphate synthetase 2, aspartate transcarbamylase, and dihydroorotase)
- HOGA1 (4-hydroxy-2-oxoglutarate aldolase 1)
- MCCC1 (methylcrotonyl-CoA carboxylase subunit 1)
- GAD1 (glutamate decarboxylase 1)
- MCCC2 (methylcrotonyl-CoA carboxylase subunit 2)
- GAD2 (glutamate decarboxylase 2)
- AGXT (alanine--glyoxylate aminotransferase)
- AMDHD1 (amidohydrolase domain containing 1)
